# androgen receptor signaling pathway

Organism: Mus musculus
Source: Gene Ontology annotations
Aspect: biological process
Evidence codes: IBA biological aspect of ancestor; IDA direct assay; IEA electronic annotation; IMP mutant phenotype; IPI physical interaction; ISO sequence orthology; ISS sequence or structural similarity

A nuclear receptor-mediated signaling pathway initiated by an androgen binding to an intracellular receptor of the nuclear receptor protein family, and ending with regulation of a downstream cellular process, e.g. transcription.

Genes annotated directly (17):
- AA986860 (expressed sequence AA986860): involved in, IBA; IEA
- Ar (androgen receptor): acts upstream of or within, IDA PMID:15199138; IDA PMID:15660130 | involved in, IDA PMID:18761815; IEA; IBA; ISO
- Cst11 (cystatin 11): involved in, ISS
- Daxx (Fas death domain-associated protein): involved in, ISS; ISO
- Ddx17 (DEAD box helicase 17): involved in, ISS; IEA; ISO
- Ddx5 (DEAD box helicase 5): involved in, ISS; ISO
- Dnaja1 (DnaJ heat shock protein family (Hsp40) member A1): acts upstream of or within, IMP PMID:15660130
- Fkbp4 (FK506 binding protein 4): acts upstream of or within, IMP PMID:17142810
- Nkx3-1 (NK3 homeobox 1): involved in, ISS; IEA; ISO
- Pias2 (protein inhibitor of activated STAT 2): involved in, ISO
- Psmc3ip (proteasome (prosome, macropain) 26S subunit, ATPase 3, interacting protein): involved in, ISO
- Rhoa (ras homolog family member A): acts upstream of or within, IDA PMID:16254014
- Rwdd1 (RWD domain containing 1): involved in, IMP PMID:18761815; IBA; IEA; ISO
- Scgb2a2 (secretoglobin, family 2A, member 2): involved in, IBA
- Ube3a (ubiquitin protein ligase E3A): acts upstream of or within, IPI with Ar PMID:16254014
- Zdhhc7 (zinc finger, DHHC domain containing 7): acts upstream of or within, ISO | involved in, IEA; ISO
- Zmiz1 (zinc finger, MIZ-type containing 1): involved in, ISS; IEA; ISO

Genes annotated directly: involved in, IEA; ISO (4):
Kdm3a, Kdm4c, Park7, Tmf1

Identifier: GO:0030521
Synonyms: androgen receptor signalling pathway; nuclear-receptor-mediated androgen receptor signaling pathway
Parent terms: is a nuclear receptor-mediated steroid hormone signaling pathway
